# small pterygoid bone

Organism: Mus musculus
Source: Mouse Genome Informatics, Mammalian Phenotype annotations of single-gene genotypes

reduced size of the bone region which corresponds to the inner plate of the pterygoid process of the mammalian skull

Genes whose perturbation gives this phenotype (4):
- Bmp7 (bone morphogenetic protein 7): Bmp7<tm1Kry>/Bmp7<tm1Kry> PMID:7590255
- Dlx2 (distal-less homeobox 2): Dlx2<tm1Jlr>/Dlx2<tm1Jlr> PMID:9187081
- Foxc2 (forkhead box C2): Foxc2<tm1Blh>/Foxc2<tm1Blh> PMID:9106663
- Gsc (goosecoid homeobox): Gsc<tm1Pgr>/Gsc<tm1Pgr> PMID:7555718

Further genes annotated to more specific terms (3):
Foxi3 Mn1 Prrx1

Identifier: MP:0004456
Synonyms: decreased pterygoid bone size; reduced pterygoid bone size
Parent terms: is a abnormal pterygoid bone morphology
Child terms with annotated genes: pterygoid bone hypoplasia (3)
